Transcription factor: INSM2 (INSM transcriptional repressor 2)
Species: Homo sapiens
Database: TFLink, small- and large-scale evidence

Targets (820):
AAGAB, AARSD1, ABCB9, ABR, ACAT2, ACOT7, ACOT9, ACTBL2, ACVR1B, ADAP2, ADAR, ADGRL2, ADPGK, ADRM1, AFMID, AGTPBP1, AHI1, AKIRIN2, ALDH1A2, ALDOA, ALG1, ALKBH3, ALOXE3, AMOTL2, AMPD3,
ANAPC5, ANK1, ANKRD10, ANKRD13A, ANKRD18B, ANO8, AP2M1, AP3S2, AP4M1, APOLD1, APPBP2, APTX, ARAF, ARAP1, ARG2, ARHGAP1, ARHGAP21, ARHGAP24, ARHGAP28, ARHGEF1, ARHGEF10, ARHGEF2, ARID1A, ARMH3, ARPP19,
ARRB1, ARVCF, ASCC1, ASH1L, ASXL1, ATAD2, ATAD3A, ATF4, ATG101, AURKAIP1, AVPI1, AXL, B4GALT6, B4GAT1, BACH1, BACH2, BASP1, BAX, BCL7A, BCO2, BHLHE40, BLOC1S1, BMF, BMS1, BRMS1L,
BRPF1, BRWD1, C12orf76, C17orf58, C17orf75, C19orf38, C21orf58, C9orf43, CABIN1, CACUL1, CACYBP, CALM1, CALM2, CALM3, CAMK2N1, CAPS2, CAPZA2, CASC3, CASTOR3P, CASZ1, CBX4, CCAR2, CCBE1, CCDC159, CCDC192,
CCDC77, CCDC97, CCHCR1, CCN1, CCN2, CCNG2, CCT2, CDC42EP4, CDC42SE1, CDC7, CDCA2, CDIP1, CDK12, CDK5RAP1, CEBPG, CENPC, CENPK, CENPP, CENPU, CEP95, CFAP276, CFAP61, CFAP74, CFDP1, CGA,
CHCHD7, CHEK1, CHEK2, CHP1, CKB, CLCN6, CLCN7, CLIP1, CLN3, CLPB, CMTM3, CMTR1, COMMD4, COP1, COPS7A, COTL1, COX16, CREB5, CREM, CSDE1, CSNK1D, CSNK1G3, CT62, CTNNB1, CTSA,
CWC25, DAGLB, DAZAP1, DBP, DCDC2B, DCP1A, DCTPP1, DDX41, DDX5, DDX51, DHPS, DHRS7B, DISC1, DLEU1, DMAP1, DNAAF10, DNAJB12, DNAJC6, DNTTIP2, DOCK7, DOHH, DPP9, DR1, DRG2, DSTYK,
DTD1, DUS1L, DUSP6, DVL2, DXO, DYNC1LI1, DYNLT2, DYNLT2B, DZIP1L, ECH1, EEFSEC, EFCAB7, EHHADH, EIF2B3, EIF2D, EIF3F, EIF5, EIF6, ELAPOR1, ELAVL1, ELAVL2, ELF1, ELFN2, ELP3, EMC3,
EME1, EML2, ENAH, ENC1, ENPP3, ENTPD6, EP300, EP400P1, EPHA2, EPHB1, ERBB3, ERMARD, ETHE1, ETV5, EVI5L, EXD1, EXOSC3, EZH2, FAABTP, FAF2, FAM216A, FANCC, FANCD2, FANK1, FBXO27,
FCHSD2, FEM1A, FEM1B, FERRY3, FHL1, FILIP1, FLT3, FLVCR2, FNDC3B, FNTB, FOS, FOXB1, FOXJ3, FRA10AC1, FRAS1, FRMD4B, FZD1, GABPB2, GANC, GARNL3, GARS1, GATC, GBA1, GBE1, GCAT,
GCHFR, GFI1B, GFM2, GIN1, GINS1, GIPC1, GLA, GLI3, GLRX3, GNAL, GNB2, GOLGA3, GPAM, GPHN, GPN3, GPR107, GPR85, GSTCD, GTF2A1, GTF2B, GTF2H4, GTF2I, GTF3C5, GTPBP3, GZF1,
H3-3A, H4C1, HBP1, HDAC7, HEXA, HEXIM1, HIF1AN, HIVEP3, HMBS, HMG20A, HMGA2, HMGB1, HMGB2, HNRNPA0, HNRNPA1, HNRNPH2, HOMER1, HOOK1, HOXB3, HOXB9, HOXC10, HOXC5, HOXD11, HSPD1, HSPE1,
HSPE1-MOB4, HTD2, ICMT, IDI1, IER3, IFTAP, IGF1R, ILF3, ING4, INHA, INO80B, INO80B-WBP1, INTS12, IPO4, IQCH, IRF9, IRS2, ISCA1, ISG20, ISLR2, ITGA7, ITGB3BP, ITM2C, ITPR1, JAGN1,
JMJD1C, JMJD4, KAT14, KAT6A, KAZN, KBTBD4, KCNJ5, KCNQ2, KCTD21, KCTD5, KCTD9, KDM1A, KDM3A, KDM5A, KDM7A, KHDRBS1, KIAA0319, KIAA0319L, KLC1, KLHDC10, KLHDC8A, KLHDC9, KLHL22, KLHL32, KLRK1,
KPNB1, KRABD3, KRT18, KRT19, KRT75, KRT8, KTN1, LAMP1, LATS2, LCN15, LGALS8, LGI4, LIAT1, LIG1, LIMA1, LIN54, LMF1, LMF2, LMNB1, LRP6, LRRC8A, LSG1, LTBP1, LY6K, LYPLA2,
LYSET, LZIC, MAFF, MAFK, MAGOHB, MAN1C1, MAN2A2, MAP2K5, MAP3K13, MAPK4, MARCHF8, MARCOL, MAX, MAZ, MBTPS2, MCC, MCM7, MCOLN1, MDH1, MDM2, MECOM, MED23, MED26, MEF2A, MEF2C,
MEGF10, MEGF6, METAP2, METTL15, METTL9, MICOS10, MICOS10-NBL1, MLLT3, MMAB, MNMIP1, MPHOSPH9, MRPL1, MRPL27, MRPL39, MRPL4, MRPL45, MRPS31, MSRB3, MTF2, MTFR2, MTHFR, MTRFR, MUC1, MVK, MYH9,
MYL12A, MYL12B, MYL6, MYO3A, MYO5C, MYPN, NAB2, NADK2, NAGLU, NAGPA, NAV2, NBPF19, NCAM1, NCAPH2, NCDN, NCOR2, NDUFB6, NDUFB7, NDUFC2, NDUFC2-KCTD14, NDUFS3, NDUFS7, NELFA, NEMP1, NEURL2,
NFE2L2, NFIB, NICN1, NKAPD1, NME1, NME2, NME5, NMNAT1, NOC4L, NOL8, NOP16, NOTCH2NLA, NPAS3, NR2C1, NR2F1, NR4A3, NRP1, NSA2, NUAK1, NUBP1, NUBPL, NUCKS1, NUDCD3, NUDT18, NUF2,
NUP155, NUP214, NUS1, NXN, OBSL1, ODR4, OGT, OSBP, OSBPL8, OTULIN, PAAT, PACSIN2, PAFAH2, PAK1, PALMD, PAPLN, PARN, PAWR, PBX2, PCLAF, PCNT, PCSK2, PDE12, PDE4A, PDE8A,
PDS5A, PDXK, PEAK1, PEPD, PET117, PEX39, PFKFB3, PGK1, PGS1, PHF1, PHF12, PHF20, PHF3, PHIP, PHRF1, PIAS1, PICALM, PIGL, PIH1D2, PIK3R3, PIM1, PIPOX, PITPNM2, PITX1, PITX2,
PKM, PKNOX1, PLAG1, PLEKHG5, PLEKHG7, PLEKHM1, PNO1, POLE, POLE3, POLE4, POLR2M, POP4, POU3F1, PPCDC, PPIP5K2, PPM1A, PPP1R37, PPP2R3B, PPP2R5C, PPP3R1, PPP5D1P, PRC1, PRKAG2, PRKCE, PRKCI,
PRKG1, PRRC2A, PRSS23, PSTK, PTCH1, PTP4A2, PTPA, PTPN13, PTPN14, PTPRM, PURB, PXMP2, PYGB, R3HDM2, RAB11B, RAB2B, RAB5IF, RAD18, RAD21L1, RAD23A, RAD51AP1, RAD9B, RAI14, RANBP1, RAPGEF5,
RARA, RBBP7, RBFOX2, RBM17, RCAN1, RCAN2, RCC1, RCOR1, REPS1, RERE, REV1, REXO4, RFC1, RFFL, RFTN1, RGS20, RGS5, RHOBTB2, RHOBTB3, RHOQ, RILPL1, RING1, RNF150, RNF215, RNF220,
RO60, RPA2, RPL18, RPL27, RPP14, RPS18, RPS26, RPS3A, RPS7, RRAS2, S100A2, S100PBP, SALL2, SAMD4A, SAR1B, SBK1, SCAND3, SCRIB, SDR39U1, SEC13, SEC22B, SELENOH, SEMA6A, SEMA7A, SEPTIN10,
SEPTIN9, SETD1A, SF3A3, SFR1, SGSM2, SH2D5, SH3BGRL3, SH3PXD2B, SKIDA1, SKIL, SLC11A2, SLC15A1, SLC16A6, SLC25A23, SLC25A53, SLC33A1, SLC35E2A, SLC35E2B, SLC39A3, SLC41A1, SLC44A1, SLC4A1AP, SLMAP, SLX9, SMAD1,
SMAP2, SMARCA2, SMARCD2, SMC3, SMG7, SMIM26, SNAP23, SNAP47, SNTA1, SOWAHC, SOX8, SPAG4, SPAG9, SPEN, SPHK2, SPNS1, SPOP, SPRED2, SRCAP, SREBF2, SRFBP1, SSBP2, STARD10, STAT3, STAT6,
STK40, STRN3, STX16, STX16-NPEPL1, STX18, STX3, STX4, SUDS3, SUPT7L, SURF6, SYTL2, TADA1, TAF15, TARS2, TBC1D9, TBL1X, TBL3, TBPL1, TCEANC, TCF19, TCF3, TEAD1, TEAD4, TEFM, TFAP4,
TFRC, TGFB3, THG1L, THSD4, TIMM22, TIPRL, TK1, TLCD3B, TLE3, TLE4, TLE6, TM7SF3, TM9SF4, TMED1, TMEM121B, TMEM141, TMEM167B, TMEM248, TMEM259, TMEM260, TMEM87A, TMTC2, TNFRSF10B, TNPO2, TNPO3,
TOB2, TOM1, TOP3B, TOR1A, TOX4, TPR, TRAJ7, TRAM1, TRDMT1, TRIAP1, TRIB1, TRIP4, TRIP6, TRMT1, TRMT2A, TSC1, TSC22D1, TSC22D4, TSFM, TSHZ2, TSKU, TSR1, TTC21B, TUT1, TXNRD2,
TYSND1, UBA1, UBC, UBE2I, UBXN6, UCHL5, USP30, USP31, USP35, USP9X, USPL1, VARS2, VIM, VPS29, VPS51, VPS52, VWA8, VXN, WARS1, WDPCP, WDR11, WDR24, WDR25, WDR37, WDR41,
WHR1, WSB2, WTIP, WWC2, WWTR1, XKR8, XPO6, XTBD1, YAP1, YARS1, YJU2, YTHDC1, YWHAZ, ZBED6, ZBTB40, ZBTB45, ZC3H11A, ZC3H6, ZCCHC24, ZCCHC4, ZFP30, ZKSCAN3, ZMIZ1, ZMPSTE24, ZNF106,
ZNF140, ZNF165, ZNF169, ZNF205, ZNF217, ZNF260, ZNF398, ZNF408, ZNF425, ZNF433, ZNF461, ZNF470, ZNF555, ZNF593, ZNF609, ZNF641, ZNF674, ZNF839, ZSCAN30, ZSWIM9
